# Foxj1 (forkhead box J1)

Organism: Mus musculus
Source: DoRothEA, low-confidence levels D and E
Confidence scale: A (highest, curated) to E (lowest, predicted from motifs or co-expression)

Confidence E, positive mode of regulation (159):
Abhd17c, Adgb, Agr3, Aldh3a1, Ap1m2, Arhgap40, Armc3, Arx, Aspm, B3gnt3, Bcl11b, Cacng6, Catip, Ccdc157, Ccdc170, Ccdc187, Ccdc81, Ccno, Cd164l2, Cdcp1, Cdhr4, Celsr2, Cfap100, Cfap107, Cfap157,
Cfap210, Cfap263, Cfap276, Cfap300, Cfap46, Cfap52, Cfap65, Cfap73, Cimap3, Cimip1, Cimip2c, Clba1, Cldn3, Cldn8, Cngb1, Cyp24a1, Dcdc2a, Def6, Dnaaf3, Dnah12, Dnah3, Dnah9, Dnai1, Dnai2, Drc1,
Drc11, Drc7, Dynlrb2, Edn3, Efhb, Elapor1, Elmo3, Eml2, Enkur, Epcam, Espn, Fam181a, Fam81b, Fbxl16, Fbxo15, Fbxw9, Fgfr3, Fyb2, Gabra3, Gas2l2, Gsto2, Hnf1b, Hnf4a, Hydin, Ildr1,
Iqank1, Iqcg, Iqch, Kcnc3, Kif19a, Lrfn2, Lrriq1, Ly6h, Maneal, Map3k19, Mapk15, Mfsd6l, Morn2, Morn5, Nek11, Nlrx1, Nwd1, Odad1, Otop2, Otop3, Otx1, Ovol2, Pax2, Pdcl2, Pfn2,
Pierce1, Plekhs1, Plppr3, Prdx5, Rab25, Rbbp8nl, Reep6, Ribc1, Ribc2, Rnf157, Ropn1l, Rpl10l, Rsph1, S100a14, Sack1e, Sack1h, Sdc1, Serpina7, Shh, Slc1a5, Slc5a8, Smarca4, Smim22, Sowaha, Sox9,
Spa17, Spaca3, Spaca4, Spaca7, Spag17, Spag6l, Spata17, Spef1, Spint2, St14, Syce3, Tbc1d2, Tekt1, Tekt2, Tesmin, Tlcd1, Tmem270, Tnni3, Tor4a, Tspan1, Tspan6, Ttc29, Ttll10, Ubxn10, Usp43,
Vwa3a, Wdr93, Wnt7a, Wscd1, Wwc1, Zbbx, Zfp296, Zmynd12, Zpbp2
